# translation release factor complex

Organism: Gallus gallus
Source: Gene Ontology annotations
Aspect: cellular component
Evidence codes: IBA biological aspect of ancestor; IEA electronic annotation

A heterodimeric complex involved in the release of a nascent polypeptide chain from a ribosome.

Genes annotated directly (1):
- GSPT2 (G1 to S phase transition 2): part of, IBA; IEA

Identifier: GO:0018444
Synonyms: eukaryotic peptide chain release factor
Parent terms: is a protein-containing complex; part of cytoplasm
